# regulation of acute inflammatory response to antigenic stimulus

Organism: Mus musculus
Source: Gene Ontology annotations
Aspect: biological process
Evidence codes: IMP mutant phenotype

Any process that modulates the frequency, rate, or extent of an acute inflammatory response to an antigenic stimulus.

Genes annotated directly (1):
- Pla2g2d (phospholipase A2, group IID): involved in, IMP PMID:23690440

Further genes annotated to more specific terms (26):
- Adcyap1 (adenylate cyclase activating polypeptide 1)
- Btk (Bruton agammaglobulinemia tyrosine kinase)
- C3 (complement component 3)
- Ccr7 (C-C motif chemokine receptor 7)
- Cnr1 (cannabinoid receptor 1)
- Fcer1a (Fc receptor, IgE, high affinity I, alpha polypeptide)
- Fcer1g (Fc receptor, IgE, high affinity I, gamma polypeptide)
- Fcgr1 (Fc receptor, IgG, high affinity I)
- Fcgr2b (Fc receptor, IgG, low affinity IIb)
- Fcgr3 (Fc receptor, IgG, low affinity III)
- Fut7 (fucosyltransferase 7)
- Ighe (Immunoglobulin heavy constant epsilon)
- Ighg (Immunoglobulin heavy chain (gamma polypeptide))
- Ighg1 (immunoglobulin heavy constant gamma 1 (G1m marker))
- Ighg2a (immunoglobulin heavy constant gamma 2A)
- Ighg2b (immunoglobulin heavy constant gamma 2B)
- Ighg2c (immunoglobulin heavy constant gamma 2C)
- Ighg3 (Immunoglobulin heavy constant gamma 3)
- Il20rb (interleukin 20 receptor beta)
- Npy (neuropeptide Y)
- Npy1r (neuropeptide Y receptor Y1)
- Npy5r (neuropeptide Y receptor Y5)
- Park7 (Parkinson disease (autosomal recessive, early onset) 7)
- Selenos (selenoprotein S)
- Spn (sialophorin)
- Zp3 (zona pellucida glycoprotein 3)

Identifier: GO:0002864
Parent terms: is a regulation of acute inflammatory response; is a regulation of inflammatory response to antigenic stimulus
Regulates: regulates acute inflammatory response to antigenic stimulus
Child terms with annotated genes: negative regulation of acute inflammatory response to antigenic stimulus (8); positive regulation of acute inflammatory response to antigenic stimulus (17); regulation of hypersensitivity (19)
